Regulator: FOXS1 (forkhead box S1)
Species: Homo sapiens
Database: RegNetwork

Targets (1):
- RBPMS (RNA binding protein, mRNA processing factor)
